Organism: Homo sapiens
Source: miEAA, NPInter mature

microRNAs (1):
hsa-miR-25-3p

microRNA set: SBNO2
